Relations of Homo sapiens DMPK in MSigDB transcription factor motif sets, through Pathway Commons

DMPK has its expression controlled by CRX; EBF2; ESRRA; FOXL1; GTF3A; ITGAL; JUN; MAZ; MEF2A; MYOD1; MYOG; PAX4; PITX2; REPIN1; RUNX2; SMAD3; SRF; TBP; TCF3; TEAD1; TFAP2A; ZEB1; ZHX2.